Organism: Homo sapiens
Source: KEA3, STRING.bind library
Content: physical partners from STRING

Interacting proteins (23):
CAB39, CAB39L, CAMKK1, CAMKK2, CDC25B, CDK16, JUN, KSR1, OXSR1, PRKAB1, PRKAB2, PRKAG1, PRKAG2, PRKAG3, SLC2A10, SLC2A12, SLC2A13, SLC2A6, SLC2A8, STK39, STRADA, STRADB, TESK2

Kinase: MELK (maternal embryonic leucine zipper kinase)
